positive regulation of JUN kinase activity (GO:0043507)
Drosophila melanogaster, FlyEnrichr library GO Biological Process GeneRIF Predicted zscore

Set type: genes predicted for the term from their co-expression with genes already linked to it

Genes (37):
- AGO1 (Argonaute-1)
- aop (anterior open)
- brat (brain tumor)
- chm (chameau)
- da (daughterless)
- DCP2 (Decapping protein 2)
- emc (extra macrochaetae)
- Fak (Focal adhesion kinase)
- fj (four-jointed)
- fs(1)h (female sterile (1) homeotic)
- fz (frizzled)
- gcm (glial cells missing)
- hh (hedgehog)
- hid (head involution defective)
- jing (jing)
- jumu (jumeau)
- kuz (kuzbanian)
- Magi (magi)
- Myc (Myc)
- N (Notch)
- nkd (naked cuticle)
- Notum (notum)
- pzg (putzig)
- robo2 (roundabout 2)
- S (Star)
- S6kII (Ribosomal protein S6 kinase II)
- sd (scalloped)
- Snoo (Sno oncogene)
- sqd (squid)
- Src42A (Src oncogene at 42A)
- stg (string)
- tara (taranis)
- Tollo (tollo)
- Trl (Trithorax-like)
- trn (tartan)
- ttk (tramtrack)
- Wnt5 (Wnt oncogene analog 5)
